Gene set: White sponge nevus ORPHA:171723
Species: Homo sapiens
Database: Enrichr library Orphanet Augmented 2021
Set type: genes associated with a disease
Resource: http://www.orphadata.org/

Genes (100):
- ADGRF4 (adhesion G protein-coupled receptor F4)
- ADH7 (alcohol dehydrogenase 7 (class IV), mu or sigma polypeptide)
- AGR2 (anterior gradient 2, protein disulphide isomerase family member)
- ALDH3A1 (aldehyde dehydrogenase 3 family member A1)
- ALDH3B2 (aldehyde dehydrogenase 3 family member B2)
- ANXA8 (annexin A8)
- B3GNT3 (UDP-GlcNAc:betaGal beta-1,3-N-acetylglucosaminyltransferase 3)
- BPIFA1 (BPI fold containing family A member 1)
- C1orf116 (chromosome 1 open reading frame 116)
- CALML3 (calmodulin like 3)
- CD164L2 (CD164 molecule like 2)
- CEACAM6 (CEA cell adhesion molecule 6)
- CLCA2 (chloride channel accessory 2)
- CLDN4 (claudin 4)
- CRNN (cornulin)
- CXCL17 (C-X-C motif chemokine ligand 17)
- DUOXA1 (dual oxidase maturation factor 1)
- EHF (ETS homologous factor)
- ELF3 (E74 like ETS transcription factor 3)
- EPN3 (epsin 3)
- EVPL (envoplakin)
- FGFBP1 (fibroblast growth factor binding protein 1)
- FOXN1 (forkhead box N1)
- FXYD3 (FXYD domain containing ion transport regulator 3)
- GJB3 (gap junction protein beta 3)
- GJB4 (gap junction protein beta 4)
- GJB5 (gap junction protein beta 5)
- GPR87 (G protein-coupled receptor 87)
- GRHL3 (grainyhead like transcription factor 3)
- IGFL1 (IGF like family member 1)
- ITGB6 (integrin subunit beta 6)
- IVL (involucrin)
- KLK10 (kallikrein related peptidase 10)
- KLK11 (kallikrein related peptidase 11)
- KLK12 (kallikrein related peptidase 12)
- KLK13 (kallikrein related peptidase 13)
- KPNA7 (karyopherin subunit alpha 7)
- KRT13 (keratin 13)
- KRT14 (keratin 14)
- KRT15 (keratin 15)
- KRT16 (keratin 16)
- KRT16P3 (keratin 16 pseudogene 3)
- KRT16P6 (keratin 16 pseudogene 6)
- KRT17 (keratin 17)
- KRT19 (keratin 19)
- KRT24 (keratin 24)
- KRT4 (keratin 4)
- KRT5 (keratin 5)
- KRT6A (keratin 6A)
- KRT6B (keratin 6B)
- KRT6C (keratin 6C)
- KRT78 (keratin 78)
- LAMC2 (laminin subunit gamma 2)
- LCN2 (lipocalin 2)
- LGALS7B (galectin 7B)
- LY6D (lymphocyte antigen 6 family member D)
- MSMB (microseminoprotein beta)
- MUC16 (mucin 16, cell surface associated)
- NECTIN4 (nectin cell adhesion molecule 4)
- PADI1 (peptidyl arginine deiminase 1)
- PADI3 (peptidyl arginine deiminase 3)
- PGLYRP3 (peptidoglycan recognition protein 3)
- PKP1 (plakophilin 1)
- PKP3 (plakophilin 3)
- PROM2 (prominin 2)
- PRSS22 (serine protease 22)
- PSCA (prostate stem cell antigen)
- RAET1L (retinoic acid early transcript 1L)
- RHOV (ras homolog family member V)
- RNASE7 (ribonuclease A family member 7)
- RPTN (repetin)
- S100A14 (S100 calcium binding protein A14)
- S100A2 (S100 calcium binding protein A2)
- S100A7 (S100 calcium binding protein A7)
- SCEL (sciellin)
- SCNN1A (sodium channel epithelial 1 subunit alpha)
- SDR16C5 (short chain dehydrogenase/reductase family 16C member 5)
- SERPINB13 (serpin family B member 13)
- SERPINB3 (serpin family B member 3)
- SERPINB4 (serpin family B member 4)
- SERPINB5 (serpin family B member 5)
- SFN (stratifin)
- SLC6A14 (solute carrier family 6 member 14)
- SLPI (secretory leukocyte peptidase inhibitor)
- SPRR1A (small proline rich protein 1A)
- SPRR1B (small proline rich protein 1B)
- SPRR2A (small proline rich protein 2A)
- SPRR2D (small proline rich protein 2D)
- SPRR3 (small proline rich protein 3)
- SULT2B1 (sulfotransferase family 2B member 1)
- SYT8 (synaptotagmin 8)
- TACSTD2 (tumor associated calcium signal transducer 2)
- TMPRSS11A (transmembrane serine protease 11A)
- TMPRSS11E (transmembrane serine protease 11E)
- TMPRSS4 (transmembrane serine protease 4)
- TNS4 (tensin 4)
- TRIM29 (tripartite motif containing 29)
- TSPAN1 (tetraspanin 1)
- UGT1A6 (UDP glucuronosyltransferase family 1 member A6)
- VGLL1 (vestigial like family member 1)
